phosphoric diester hydrolase activity (GO:0008081)
Caenorhabditis elegans, WormEnrichr library GO Molecular Function 2018

Set type: genes annotated to a Gene Ontology molecular function

Genes (12):
- apn-1 (Apurinic-apyrimidinic endonuclease)
- asm-1 (Sphingomyelin phosphodiesterase 1)
- asm-2 (Sphingomyelin phosphodiesterase 2)
- asm-3 (Putative sphingomyelin phosphodiesterase asm-3;Sphingomyelin phosphodiesterase)
- exo-3 (DNA-(apurinic or apyrimidinic site) endonuclease;exodeoxyribonuclease III)
- gpcp-1 (Putative glycerophosphocholine phosphodiesterase GPCPD1 homolog 1)
- gpcp-2 (Putative glycerophosphocholine phosphodiesterase GPCPD1 homolog 2)
- nape-1 (N-acyl-phosphatidylethanolamine-hydrolyzing phospholipase D 1)
- nape-2 (N-acyl-phosphatidylethanolamine-hydrolyzing phospholipase D 2)
- R05D11.9 (Sphingomyelin phosphodiesterase 4)
- T27F6.6 (Putative neutral sphingomyelinase)
- ZK856.5 (Metallophos domain-containing protein)
